L-tyrosine transmembrane transporter activity
Canis lupus familiaris, Gene Ontology annotations

Enables the transfer of L-tyrosine from one side of a membrane to the other. L-tyrosine is 2-amino-3-(4-hydroxyphenyl)propanoic acid.

Identifier: GO:0005302
Synonyms: L-tyrosine permease activity
Parent terms: is a aromatic amino acid transmembrane transporter activity; is a L-amino acid transmembrane transporter activity
Aspect: molecular function
Evidence codes: IEA electronic annotation

Genes annotated directly (1):
- SLC16A10 (solute carrier family 16 member 10): enables, IEA
